Organism: Saccharomyces cerevisiae
Source: YeastEnrichr library GO Cellular Component 2018
Set type: genes annotated to a Gene Ontology cellular component

Genes (52):
ANR2, ATF1, AYR1, CAB5, CSR1, CST26, DGA1, EHT1, ENV9, ERG1, ERG27, ERG6, ERG7, FAA1, FAA4, FAS1, FAT1, GPT2, HFD1, LDB16, LDH1, LDS1, LDS2, LOA1, LPL1,
LRO1, MTC4, NEM1, NUS1, PAH1, PDR16, PGC1, RER2, RRT8, SAY1, SLC1, SPS4, SRT1, TDH1, TDH2, TDH3, TGL1, TGL3, TGL4, TGL5, TLD1, TSC10, UBX2, YEH1, YIM1,
YJU3, YPR147C

Gene list: lipid droplet (GO:0005811)
